Gene list: 3-methylcrotonyl-CoA carboxylase complex, mitochondrial
Species: Homo sapiens
Database: Enrichr library Jensen COMPARTMENTS
Set type: proteins located in a subcellular compartment
Resource: http://compartments.jensenlab.org/

Genes (13):
- ABCA1 (ATP binding cassette subfamily A member 1)
- ABCG1 (ATP binding cassette subfamily G member 1)
- APOA1 (apolipoprotein A1)
- CAT (catalase)
- CDK2 (cyclin dependent kinase 2)
- MCCC1 (methylcrotonyl-CoA carboxylase subunit 1)
- PC (pyruvate carboxylase)
- S100A8 (S100 calcium binding protein A8)
- SIRT4 (sirtuin 4)
- TNFSF10 (TNF superfamily member 10)
- TXNIP (thioredoxin interacting protein)
- UBA1 (ubiquitin like modifier activating enzyme 1)
- XPO1 (exportin 1)
